# congenital disorder of glycosylation type IIi

Organism: Drosophila melanogaster
Source: Alliance of Genome Resources disease annotations
Evidence codes: IEA electronic annotation

A congenital disorder of glycosylation type II that has material basis in a mutation of the COG5 gene on chromosome 7q22.3.

Associated genes (1):
- fws (four way stop): implicated via orthology, IEA based on COG5 (Hsa)

Identifier: DOID:0070261
Synonyms: carbohydrate deficient glycoprotein syndrome type IIi; CDG2I; CDG IIi; CDGIIi; CDG syndrome type IIi; COG5-CDG
Parent terms: is a congenital disorder of glycosylation type II; is a autosomal recessive disease
